PRDM12 (PR/SET domain 12)
Homo sapiens, ChEA3 tissue library, liver

Content: genes co-expressed with the factor in samples of this tissue

Co-expressed genes (300):
KMT5AP1, ENTR1, ISL2, ZMYND19, EIF5A, RABL6, MNX1, TWNK, NOP2, CBX2, TEAD4, QSOX2, DMRTA2, GBX2, CDK5R2, PGAM5, GALR2, CYCSP6, CCT7, REXO4, NME2, PPM1G, ALYREF, GRIN2D, TCOF1,
TKT, LRP8, LHX5, EFTUD2, PODXL2, CCDC137, HNRNPAB, CDC6, YBX1, PRPF19, DHX37, RRP1B, FBXL16, PSMC3IP, EIF3B, RP11-546B8.6, FTSJ3, L1CAM, TMEM250, CDKN2A, LMO1, DLX4, VARS1, SMIM45, SLC7A5,
IPO4, CTD-2161E19.1, KRT81, MYBBP1A, HSD17B1P1, BASP1, PSMD3, RRP1, AVPR2, PWP2, NUP188, CAD, HCN2, STK32C, RP11-350O14.18, ATAD3A, LGALS7B, USP5, PRPF6, TLX3, MCM3, MGAT5B, HOXC9, GPR156, RPL35,
PKN3, MRGBP, MYPN, STIP1, WDR4, FOXM1, HOXC13, SENP3, PIERCE1, WRAP53, NONO, LRFN4, FOXL2, RPL8, HR, AKR1B1, JPH3, AE000658.25, RP1-228P16.1, NME1, NPM3, ATAD3B, RIMS4, DDX31, ANKRD13B,
PRMT5, PLCD3, RRP9, GEMIN4, LRRC59, NPY4R2, RP11-241F15.9, NUCLEOLIN, NELFB, DLX3, RP11-428O23.1, EPOP, NPY4R, ARFGAP1, DDX23, SRSF9, NSUN2, HOXC5, IGFL1P1, TRAIP, GDF1, SLX9, IRAK1, ARHGAP39, SNAPC4,
ADRM1, PRPF8, ZNF890P, CCT5, UHRF1, AC006538.4, CRYBA2, TRAF2, NEUROG2, SIX2, RSPH4A, ELAC2, COASY, CCDC86, NUP210, DDX54, GCN1, LAS1L, CIZ1, ABCF1, FOXK2, FAM43B, TSR1, PHB1, GPRIN1,
NDOR1, FNDC10, KCNJ12, PFAS, SH3GL2, DPY19L2P5, NOC2L, PITX1, GTF3C5, FIBCD1, SMYD5, EIF4A3, STXBP1, CHAF1A, COL6A4P1, CITED1, GATA2, KIF7, NELFCD, AC104057.1, CCT4, RP11-216L13.21, DNLZ, FANCA, POLR3A,
GJD3, RAD54L, CDC25B, SF3A1, NACC1, PTPRU, KRT9, XRCC6, DNAJC7, ANKRD63, HROB, LMNB2, PTBP1, NUDC, EID2, MYBL2, LONP1, HDAC1, SPINDOC, SHISAL1, FARSA, SURF6, SNRNP200, NCOR2, AC073415.2,
CCDC77, NSMF, WDR46, GABRQ, AC024162.2, RP11-561C5.4, BSG, PELP1, ZNF280A, NTMT1, LLNLR-271C9.1, PDXK, BARHL1, EDF1, DDX49, RAB35, RUVBL1, RHOV, ENO1, SRP68, TRIP13, PSMD11, NOB1, FLYWCH2, BYSL,
TPD52L2, TSSK5P, RP11-666O2.4, DHX33, PMPCA, CCDC51, PHF19, ACTR5, PPP1R26, CHRNA9, PRSS21, RP11-573D15.1, RPL27, HSP90AB1, DPF1, CCT6A, RAB5IF, RP11-241F15.7, KHDRBS1, ELOVL3, EXOSC2, PRMT1, KIAA0319, TRIM28, RP11-259G18.1,
DHX30, DLX1, HSD17B1, ANP32A, RAD21, AK2, RAD51L3-RFFL, ABCF2, CH507-42P11.8, DCAF13P2, CCT3, LARP1, RP11-536C10.19, RP11-474G23.1, FOXE1, HNRNPM, RP11-15K19.2, SOX12, RP11-849F2.7, DLL3, SPHK1, RECQL4, GPHA2, KREMEN2, KB-1125A3.14,
NMNAT2, CALHM3, PES1, RHEBL1, STARD7, KIAA1549, EHMT2, KHSRP, RP11-31H15.2, PAX4, SF3A3, SLC12A3, BAG1, RP1-85D24.1, NLE1, AATF, ZNF815P, PYCR1, UTP18, UGT1A7, DDX27, CDK16, PSMB5, RP11-73M18.2, RPS24P17
